Organism: Mus musculus
Source: miEAA, NPInter mature

microRNAs (5):
mmu-miR-1198-5p mmu-miR-1199-5p mmu-miR-3470a mmu-miR-7a-1-3p mmu-miR-804

microRNA set: Eif2a
